Organism: Homo sapiens
Source: miEAA, GO Annotations indirect mature

microRNAs (204):
hsa-miR-296-3p, hsa-miR-6807-5p, hsa-miR-6736-5p, hsa-miR-1228-3p, hsa-miR-5196-5p, hsa-miR-4257, hsa-miR-3934-3p, hsa-miR-6791-3p, hsa-miR-3679-3p, hsa-miR-337-3p, hsa-miR-6512-3p, hsa-miR-4710, hsa-miR-548h-5p, hsa-miR-133a-3p, hsa-miR-6750-5p, hsa-miR-548n, hsa-miR-6883-5p, hsa-miR-4742-3p, hsa-miR-6506-5p, hsa-miR-4753-5p, hsa-miR-4533, hsa-miR-6768-3p, hsa-miR-766-3p, hsa-miR-501-3p, hsa-miR-365a-5p,
hsa-miR-1286, hsa-miR-142-5p, hsa-miR-4756-3p, hsa-miR-4438, hsa-miR-1273h-5p, hsa-miR-1262, hsa-miR-5193, hsa-miR-6829-3p, hsa-miR-3689a-3p, hsa-miR-6780a-5p, hsa-miR-4324, hsa-miR-4308, hsa-miR-548l, hsa-miR-4777-5p, hsa-miR-6507-3p, hsa-miR-4712-5p, hsa-miR-377-3p, hsa-miR-552-3p, hsa-miR-518d-5p, hsa-miR-4430, hsa-miR-1236-3p, hsa-miR-548b-5p, hsa-miR-6791-5p, hsa-miR-8067, hsa-miR-548ad-5p,
hsa-miR-4518, hsa-miR-4722-3p, hsa-miR-7106-5p, hsa-miR-6799-5p, hsa-miR-548c-3p, hsa-miR-6891-5p, hsa-miR-6504-3p, hsa-miR-6511a-5p, hsa-miR-877-3p, hsa-miR-6758-5p, hsa-miR-548aq-5p, hsa-miR-548a-5p, hsa-miR-518e-5p, hsa-miR-762, hsa-miR-106b-3p, hsa-miR-6734-3p, hsa-miR-676-3p, hsa-miR-4498, hsa-miR-455-3p, hsa-miR-545-3p, hsa-miR-595, hsa-miR-4797-5p, hsa-miR-873-5p, hsa-miR-548av-5p, hsa-miR-8062,
hsa-miR-660-3p, hsa-miR-4755-3p, hsa-miR-548w, hsa-miR-520c-5p, hsa-miR-548am-5p, hsa-miR-1227-3p, hsa-miR-6881-3p, hsa-miR-5590-3p, hsa-miR-559, hsa-miR-6508-5p, hsa-miR-6727-3p, hsa-miR-502-3p, hsa-miR-4701-3p, hsa-miR-30b-3p, hsa-miR-548ar-5p, hsa-miR-1910-3p, hsa-miR-7977, hsa-miR-548j-5p, hsa-miR-548ay-5p, hsa-miR-4747-5p, hsa-miR-544b, hsa-miR-6869-5p, hsa-miR-6511b-5p, hsa-miR-6779-5p, hsa-miR-6849-3p,
hsa-miR-361-3p, hsa-miR-218-5p, hsa-miR-3173-3p, hsa-miR-661, hsa-miR-4292, hsa-miR-4728-5p, hsa-miR-1238-3p, hsa-miR-769-5p, hsa-miR-4691-5p, hsa-miR-548i, hsa-miR-4725-3p, hsa-miR-3689b-3p, hsa-miR-6823-3p, hsa-miR-4267, hsa-miR-625-3p, hsa-miR-519b-5p, hsa-miR-3652, hsa-miR-4722-5p, hsa-miR-522-5p, hsa-miR-548au-5p, hsa-miR-3149, hsa-miR-6783-5p, hsa-miR-508-5p, hsa-miR-6780b-5p, hsa-miR-3121-3p,
hsa-miR-3915, hsa-miR-548as-5p, hsa-miR-619-5p, hsa-miR-6785-5p, hsa-miR-590-3p, hsa-miR-770-5p, hsa-miR-519a-5p, hsa-miR-24-3p, hsa-miR-2114-3p, hsa-miR-6822-5p, hsa-miR-576-5p, hsa-miR-3192-5p, hsa-miR-5692a, hsa-miR-5001-5p, hsa-miR-526a-5p, hsa-miR-648, hsa-miR-548c-5p, hsa-miR-6776-5p, hsa-miR-7158-5p, hsa-miR-548ap-5p, hsa-miR-6811-5p, hsa-miR-1303, hsa-miR-125a-3p, hsa-miR-197-3p, hsa-miR-149-3p,
hsa-miR-3163, hsa-miR-4284, hsa-miR-523-5p, hsa-miR-7151-3p, hsa-miR-4271, hsa-miR-670-3p, hsa-miR-8054, hsa-miR-4492, hsa-miR-6847-5p, hsa-miR-5588-3p, hsa-miR-3612, hsa-miR-767-5p, hsa-miR-6747-3p, hsa-miR-3928-3p, hsa-miR-548ak, hsa-miR-6823-5p, hsa-miR-5680, hsa-miR-6720-5p, hsa-miR-6742-3p, hsa-miR-3689c, hsa-miR-744-5p, hsa-miR-484, hsa-miR-6749-3p, hsa-miR-617, hsa-miR-548k,
hsa-miR-548ab, hsa-miR-1266-5p, hsa-miR-518f-5p, hsa-miR-542-3p, hsa-miR-519c-5p, hsa-miR-548o-5p, hsa-miR-2355-3p, hsa-miR-202-5p, hsa-miR-548d-5p, hsa-miR-548bb-5p, hsa-miR-6872-3p, hsa-miR-650, hsa-miR-365b-5p, hsa-miR-6792-3p, hsa-miR-580-5p, hsa-miR-211-3p, hsa-miR-5186, hsa-miR-548az-5p, hsa-miR-4446-3p, hsa-miR-5089-5p, hsa-miR-92a-3p, hsa-miR-6858-3p, hsa-miR-410-3p, hsa-miR-548y, hsa-miR-4252,
hsa-miR-766-5p, hsa-miR-548t-5p, hsa-miR-548ae-5p, hsa-miR-1200

microRNA set: regulation of membrane lipid distribution (GO:0097035)
